Disease: Rett syndrome
Species: Homo sapiens
Database: Alliance of Genome Resources disease annotations
Description: A pervasive developmental disease that is characterized by normal early growth and development followed by a slowing of development, loss of purposeful use of the hands, distinctive hand movements, slowed brain and head growth, problems with walking, seizures, and intellectual disability.
Identifier: DOID:1206
Synonyms: autism, dementia, ataxia, and loss of purposeful hand use; autism, dementia, ataxia, loss of purposeful hand use syndrome; cerebroatrophic hyperammonemia; cerebroatrophic hyperammonemias; Rett's disorder; Rett's syndrome
Parent terms: is a pervasive developmental disorder; is a syndrome; is a X-Linked Intellectual Developmental Disorders
Child terms with annotated genes: congenital variant of Rett syndrome (1); developmental and epileptic encephalopathy 2 (1)
Evidence codes: IAGP association of genotype and phenotype; IEA electronic annotation; IEP expression pattern

Associated genes (5):
- ADIPOQ (adiponectin, C1Q and collagen domain containing): marker, IEP PMID:18710461
- CDKL5 (cyclin dependent kinase like 5): implicated, IAGP PMID:23242510
- FOXG1 (forkhead box G1): implicated via orthology, IEA based on Foxg1 (Mmu)
- MECP2 (methyl-CpG binding protein 2): implicated, IAGP PMID:16183801; IAGP PMID:11214906; IAGP | implicated via orthology, IEA based on Mecp2 (Mmu), Mecp2 (Rno), mecp2 (Dre)
- MIR199A2 (microRNA 199a-2): implicated via orthology, IEA based on Mir199a-2 (Mmu)
